Organism: Homo sapiens
Source: Harmonizome dataset GeneRIF Biological Term Annotations
Set type: biological term
Association: gene-biological term associations from literature-supported statements describing functions of genes
Measurement: association by literature curation

Genes (26):
FUBP1, BEST4, NOX1, TNFRSF11B, STAT4, CDH2, VWF, CDKN2A, PML, TYRP1, GNGT2, CCR9, CACNA1H, SCN5A, COL17A1, SP100, CFH, CEACAM5, ANXA2, GNB2, FGF2, ICAM1, HRAS, LGALS4, CDH1,
LGALS9

Set: patches
